Organism: Mus musculus
Source: Alliance of Genome Resources curated wild-type expression
Aspect: anatomical structure

Genes expressed here (11):
- Foxf1 (forkhead box F1): (TS28, RNA in situ) PMID:9486531
- Macf1 (microtubule-actin crosslinking factor 1): (TS28, RNA in situ) PMID:8954775
- Ism1 (isthmin 1, angiogenesis inhibitor): (TS28, immunohistochemistry) PMID:24675886
- Acta2 (actin alpha 2, smooth muscle, aorta): (TS28, immunohistochemistry) PMID:21438071
- Pdgfra (platelet derived growth factor receptor, alpha polypeptide): (TS28, immunohistochemistry) PMID:21438071
- Sftpb (surfactant associated protein B): (TS28, immunohistochemistry) PMID:21438071
- Gtf2i (general transcription factor II I): (TS28, immunohistochemistry) PMID:20642858
- Sftpc (surfactant associated protein C): (TS28, RNA in situ) PMID:9486531; (TS28, immunohistochemistry) PMID:21438071
- Eln (elastin): (TS28, immunohistochemistry) PMID:21438071
- Pdgfa (platelet derived growth factor, alpha): (TS28, immunohistochemistry) PMID:21438071
- Cav1 (caveolin 1, caveolae protein): (TS28, immunohistochemistry) PMID:11748292

Structure: alveolar sac
Identifier: EMAPA:35119
Parent terms: part of alveolar system
